# pustule

Organism: Homo sapiens
Source: Harmonizome dataset HPO Gene-Disease Associations
Set type: phenotype
Association: gene-phenotype associations by mapping disease genes to disease phenotypes
Measurement: association by data aggregation

A small elevation of the skin containing cloudy or purulent material usually consisting of necrotic inflammatory cells. (Human Phenotype Ontology, HP_0200039)

Genes (11):
ECM1 TMC8 SLC39A4 CTSC IL36RN CARD14 FERMT1 PSTPIP1 LPIN2 TMC6 ADAM17

Link: http://compbio.charite.de/hpoweb/showterm?id=HP:0200039
